GO term: Smc5-Smc6 complex
Species: Gallus gallus
Database: Gene Ontology annotations
Description: A conserved complex that contains a heterodimer of SMC proteins (Smc5p and Smc6p, or homologs thereof) and several other proteins, and is involved in DNA repair and maintaining cell cycle arrest following DNA damage. In S. cerevisiae, this is an octameric complex called Mms21-Smc5-Smc6 complex, with at least five of its subunits conserved in fission yeast and humans.
Identifier: GO:0030915
Parent terms: is a SUMO ligase complex; part of condensed chromosome
Aspect: cellular component
Evidence codes: IBA biological aspect of ancestor; IEA electronic annotation; ISS sequence or structural similarity

Genes annotated directly (5):
- NSMCE1 (NSE1 homolog, SMC5-SMC6 complex component): part of, IEA; IBA
- NSMCE2 (NSE2/MMS21 homolog, SMC5-SMC6 complex SUMO ligase): part of, IEA; IBA
- NSMCE4A (NSE4 homolog A, SMC5-SMC6 complex component): part of, IEA; IBA
- SMC5 (structural maintenance of chromosomes 5): part of, IBA; ISS
- SMC6 (structural maintenance of chromosomes 6): part of, IBA; IEA
